# increased pulmonary artery pressure

Organism: Mus musculus (genes given as human orthologs)
Source: Harmonizome dataset MPO Gene-Phenotype Associations
Set type: phenotype
Association: gene-phenotype associations from phenotyping studies of knockout mice
Measurement: association by various assays depending on phenotype

An abnormally elevated blood pressure in the circulation of the pulmonary artery. (Human Phenotype Ontology, HP_0004890)

Genes (8):
NPPA, LMNA, CAV1, NOS3, BMPR2, ADORA2A, VIP, VHL

Link: http://www.informatics.jax.org/searches/Phat.cgi?id=MP:0004012
